# Proton Transmembrane Transport (GO:1902600)

Organism: Homo sapiens
Source: Enrichr library GO Biological Process 2026
Set type: genes annotated to a Gene Ontology biological process
Resource: http://www.geneontology.org/

Genes (59):
- ATP12A (ATPase H+/K+ transporting non-gastric alpha2 subunit)
- ATP1A1 (ATPase Na+/K+ transporting subunit alpha 1)
- ATP1A2 (ATPase Na+/K+ transporting subunit alpha 2)
- ATP1A3 (ATPase Na+/K+ transporting subunit alpha 3)
- ATP1A4 (ATPase Na+/K+ transporting subunit alpha 4)
- ATP1B1 (ATPase Na+/K+ transporting subunit beta 1)
- ATP4A (ATPase H+/K+ transporting subunit alpha)
- ATP5F1B (ATP synthase F1 subunit beta)
- ATP5MC1 (ATP synthase membrane subunit c locus 1)
- ATP5MF (ATP synthase membrane subunit f)
- ATP5PO (ATP synthase peripheral stalk subunit OSCP)
- ATP6AP1 (ATPase H+ transporting accessory protein 1)
- ATP6AP2 (ATPase H+ transporting accessory protein 2)
- ATP6V0A1 (ATPase H+ transporting V0 subunit a1)
- ATP6V0A2 (ATPase H+ transporting V0 subunit a2)
- ATP6V0A4 (ATPase H+ transporting V0 subunit a4)
- ATP6V0B (ATPase H+ transporting V0 subunit b)
- ATP6V0C (ATPase H+ transporting V0 subunit c)
- ATP6V0D1 (ATPase H+ transporting V0 subunit d1)
- ATP6V0E1 (ATPase H+ transporting V0 subunit e1)
- ATP6V0E2 (ATPase H+ transporting V0 subunit e2)
- ATP6V1A (ATPase H+ transporting V1 subunit A)
- ATP6V1B1 (ATPase H+ transporting V1 subunit B1)
- ATP6V1B2 (ATPase H+ transporting V1 subunit B2)
- ATP6V1C1 (ATPase H+ transporting V1 subunit C1)
- ATP6V1D (ATPase H+ transporting V1 subunit D)
- ATP6V1E1 (ATPase H+ transporting V1 subunit E1)
- ATP6V1E2 (ATPase H+ transporting V1 subunit E2)
- ATP6V1F (ATPase H+ transporting V1 subunit F)
- ATP6V1H (ATPase H+ transporting V1 subunit H)
- DMAC2L (distal membrane arm assembly component 2 like)
- FXYD1 (FXYD domain containing ion transport regulator 1)
- FXYD2 (FXYD domain containing ion transport regulator 2)
- FXYD3 (FXYD domain containing ion transport regulator 3)
- FXYD4 (FXYD domain containing ion transport regulator 4)
- FXYD5 (FXYD domain containing ion transport regulator 5)
- FXYD6 (FXYD domain containing ion transport regulator 6)
- FXYD7 (FXYD domain containing ion transport regulator 7)
- HVCN1 (hydrogen voltage gated channel 1)
- MT-ATP6 (mitochondrially encoded ATP synthase 6)
- NNT (nicotinamide nucleotide transhydrogenase)
- NOX5 (NADPH oxidase 5)
- OTOP1 (otopetrin 1)
- OTOP2 (otopetrin 2)
- OTOP3 (otopetrin 3)
- RNASEK (ribonuclease K)
- SLC36A1 (solute carrier family 36 member 1)
- SLC36A2 (solute carrier family 36 member 2)
- SLC36A3 (solute carrier family 36 member 3)
- SLC46A1 (solute carrier family 46 member 1)
- SLC4A11 (solute carrier family 4 member 11)
- SLC7A11 (solute carrier family 7 member 11)
- SLC9A1 (solute carrier family 9 member A1)
- SLC9A8 (solute carrier family 9 member A8)
- TCIRG1 (T cell immune regulator 1, ATPase H+ transporting V0 subunit a3)
- TMEM175 (transmembrane protein 175)
- UCP1 (uncoupling protein 1)
- UCP2 (uncoupling protein 2)
- UCP3 (uncoupling protein 3)
